Organism: Homo sapiens
Source: Enrichr library DepMap CRISPR GeneDependency CellLines 2023
Set type: genes whose CRISPR knockout reduces the fitness of a cancer cell line
Resource: https://depmap.org/

Genes (400):
AARS2, ABHD17A, ACAD9, ACSL3, ADAM11, ADAT3, ADSS1, AGAP9, AIFM1, ALG10B, ALX3, AMY2A, AQP7, ASCC3, ASNS, ATP1B3, ATP5MC2, ATP5ME, ATP5MG, ATP5PF, ATP5PO, ATPAF2, ATXN10, AURKAIP1, BAP1,
BCS1L, BMF, C18ORF21, C1QBP, C9orf78, CA5A, CACYBP, CAND1, CARS2, CCDC144A, CDC50A, CDCA3, CDIN1, CDS2, CENPP, CEPT1, CFAP410, CHP1, CIMAP3, CMC1, CNN2, CNOT9, COA3, COA5, COA6,
COA7, COQ2, COQ7, COQ9, COX11, COX14, COX18, COX19, COX4I1, COX5B, COX6B1, COX6C, COXFA4, CPAMD8, CTC1, CTDNEP1, CYB561D1, CYC1, DARS2, DCTN1, DDX19A, DDX28, DLD, DLST, DNLZ,
DPH1, DPH6, DUSP5, EAF1, EARS2, ECSIT, EDRF1, EEFSEC, EIF2AK4, EIF5AL1, EIF5B, ELAVL1, EMC1, EMC2, ENO1, ENSA, ERAL1, EXOC4, FAAP100, FAAP24, FANCD2, FANCI, FARS2, FASTKD4, FASTKD5,
FBXO42, FIS1, FOSL1, FOXR1, FOXRED1, FPGS, FRG2C, GADD45GIP1, GATB, GATC, GCN1, GCSH, GFM1, GFM2, GGTLC1, GLRX5, GLUL, GMNN, GOLGA6D, GON4L, GOT2, GRSF1, GSTM2, GTF3C6, GTPBP10,
GTPBP3, GTPBP8, H4C1, HAPSTR1, HARS2, HAT1, HAX1, HCCS, HIGD2A, HMBS, HNRNPA1, HSD17B10, HSP90AA1, IBA57, IGLON5, IMMT, INTS14, INTS15, ISCA1, JTB, KAT7, KATNB1, KCTD10, KDM8, KEAP1,
KGD4, KIFBP, KMT2A, KRABD5, KRAS, KRTAP5-3, LAMTOR4, LARS2, LCE1B, LENG1, LENG8, LIAS, LIG3, LIN37, LIN54, LIPT1, LLPH, LRRC37A2, LRRC37A3, MATR3, MBTPS2, MDH2, MEAF6, METTL15, METTL17,
MIPEP, MPP2, MRE11, MRM2, MRM3, MRPL12, MRPL13, MRPL14, MRPL15, MRPL16, MRPL17, MRPL18, MRPL19, MRPL20, MRPL22, MRPL23, MRPL24, MRPL28, MRPL3, MRPL40, MRPL46, MRPL47, MRPL48, MRPL50, MRPL51,
MRPL52, MRPL54, MRPL58, MRPL9, MRPS15, MRPS17, MRPS18B, MRPS2, MRPS25, MRPS26, MRPS27, MRPS28, MRPS31, MRPS33, MRPS35, MRPS6, MRPS7, MRPS9, MT1G, MT2A, MTERF3, MTF1, MTFMT, MTG1, MTO1,
MTRF1L, MTRFR, MUC20, MYBL2, MYBPHL, NARS2, NASP, NCKAP1, NDUFA1, NDUFA10, NDUFA13, NDUFA2, NDUFA3, NDUFA5, NDUFA6, NDUFA8, NDUFA9, NDUFAF3, NDUFAF4, NDUFAF5, NDUFAF6, NDUFAF7, NDUFB11, NDUFB2, NDUFB4,
NDUFB5, NDUFB6, NDUFB8, NDUFC1, NDUFS1, NDUFS2, NDUFS3, NDUFS7, NDUFV1, NDUFV2, NFU1, NGRN, NME6, NOA1, NRBF2, NSMCE1, NSRP1, NSUN4, NUBPL, NUP58, NUTM2A, OLFML3, OR4K1, OR4N2, ORC3,
OXSM, PARS2, PC, PDCL3, PDE12, PDSS2, PET100, PET117, PIGH, PIN4, PITRM1, PKN2, PLA2G4F, PLEKHN1, PNKP, POLG, POLG2, POLR1G, POLR2M, POM121, PPA2, PPARGC1B, PPIH, PPP6C, PPP6R3,
PRAMEF20, PRDX1, PRORP, PRR7, PSTK, PTBP1, PTCD1, PTK2, PTTG1, PYURF, QRSL1, RAB18, RAD51B, RAF1, RARS2, RBBP7, RBIS, RBSN, RCC1L, REV1, REXO2, RIF1, RMI2, RNASEH2A, RNASEH2C,
RNF11, RPUSD3, RPUSD4, RRAGA, RTN4IP1, SDHAF2, SEPHS2, SGCE, SGPP1, SINHCAF, SLC25A19, SLC25A26, SLC25A38, SLC25A5, SLC25A51, SLC31A1, SLC38A2, SNRPA, SSBP1, SSBP3, STARD7, STN1, SURF1, SV2A, TAF13,
TBC1D10C, TEFM, TEN1, TFB1M, THOC6, TIAL1, TIMM17A, TIMMDC1, TIPRL, TMEM126B, TMEM242, TMSB10, TNNT2, TNPO1, TPRKB, TRAF2, TRAPPC2L, TRIP13, TRIT1, TRMT6, TRMT61A, TRUB2, TUFM, TWNK, TXNDC17,
TXNRD1, UBE2H, UBE2T, UBE2V1, UBIAD1, UQCC1, UQCC2, UQCRB, UQCRQ, UROS, USP1, UTP14A, VEZT, VKORC1L1, VPS45, VPS52, VPS54, VTI1B, WDR48, WWTR1, XRCC2, YBEY, ZFP36L2, ZNF273, ZNRD2

Gene set: 143B
